# PMC5278199 F1

Organism: Homo sapiens
Source: Enrichr library PFOCR Pathways 2023
Set type: genes read from a pathway figure of a published paper
Resource: https://pfocr.wikipathways.org/

Genes (10):
SOST, SHE, SRF, CAT, SOS1, ELK1, STAT3, GRB2, RAF1, EGF

Study: PMC5278199
